abnormal endoplasmic reticulum stress
Mus musculus, Mouse Genome Informatics, Mammalian Phenotype annotations of single-gene genotypes

any anomaly in the accumulation of misfolded or unfolded proteins in the endoplasmic reticulum lumen; this accumulation maybe stimulated by genetic or enviromental factors

Identifier: MP:0020353
Synonyms: abnormal ER stress
Parent terms: is a abnormal endoplasmic reticulum physiology
Child terms with annotated genes: increased endoplasmic reticulum stress (29); decreased endoplasmic reticulum stress (3)

Genes whose perturbation gives this phenotype (1):
- Sptssb (serine palmitoyltransferase, small subunit B): Sptssb<Tvrm122>/Sptssb<Tvrm122> PMID:26438849

Further genes annotated to more specific terms (32):
Ccpg1 Clcc1 Cnpy2 Col10a1 Copg1 Creld2 Eef1d Gbf1 Impg2 Kcnh6 Mgst2 Mpz Muc2 Nmnat1 Pla2g6 Plod2 Plp2 Prxl2a Reep6 Rhbdd1 Rnf186 Sec23a Sel1l Sgpp2 Sidt2
Snap29 Stim1 Tmco1 Tmem258 Tmtc4 Trim29 Umod
